Organism: Homo sapiens
Source: miEAA, NPInter mature

microRNAs (12):
- hsa-miR-3064-3p
- hsa-miR-221-3p
- hsa-miR-139-3p
- hsa-miR-299-3p
- hsa-miR-149-3p
- hsa-miR-3139
- hsa-miR-708-3p
- hsa-miR-1306-3p
- hsa-miR-6893-3p
- hsa-miR-296-3p
- hsa-miR-6504-3p
- hsa-miR-339-5p

microRNA set: NDUFA7
